Fc-gamma receptor III complex
Sus scrofa, Gene Ontology annotations

A protein complex composed of an Fc-gamma RIII alpha chain and an Fc-epsilon RI gamma chain dimer with or without an Fc-epsilon RI beta chain and additional signaling components. The complex functions primarily as an activating receptor for IgG.

Identifier: GO:0033001
Synonyms: FcgRIII complex
Parent terms: is a Fc receptor complex
Aspect: cellular component
Evidence codes: IEA electronic annotation; ISS sequence or structural similarity

Genes annotated directly (2):
- CD247 (CD247 molecule): part of, IEA; ISS
- FCER1G (Fc epsilon receptor Ig): part of, IEA
